Organism: Gallus gallus
Source: Gene Ontology annotations
Aspect: cellular component
Evidence codes: IEA electronic annotation

Genes annotated directly (1):
- INHA (inhibin alpha subunit): part of, IEA

GO term: inhibin-betaglycan-ActRII complex
A protein complex that consists of inhibin, type III transforming growth factor beta receptor (also known as betaglycan), and the type II activin receptor ActRII. The complex is thought to negatively regulate the activity of activin B.
Identifier: GO:0034673
Parent terms: is a plasma membrane protein complex
